Set: Diabetes Complications
Species: Homo sapiens
Database: Harmonizome dataset HuGE Navigator Gene-Phenotype Associations
Set type: phenotype
Association: gene-phenotype associations by automated GWAS curation
Measurement: genetic association by text-mining

Genes (475):
PTGS1, F7, RELA, PHEX, RUNX2, CCNI, CYBB, MOK, IGF1, PPARD, PCSK1, ESR1, RARA, IL2, PTGIS, PHF12, FGG, TRAF3, CTLA4, HSPA1A, SST, IRS2, CYP46A1, NFRKB, NR1H4,
TRIB3, MLXIPL, RNASEL, STK11, PTBP1, ADRB2, PTGER1, TNFRSF11B, APBB2, ADRB1, PTPN1, MMP2, EGR3, LTA, EDNRB, PIP4K2B, AGT, MMP9, MAPT, TBXAS1, LRAT, MTOR, PRKAA1, HK2, HOXD13,
PDE4D, PLAT, APBB1, GAPDH, GSC, DRD2, CYP11B2, SREBF1, APH1B, MSR1, CAMK1D, NRF1, AR, ANKMY1, HMOX1, GH1, GNAS, LOC100506172, ABCB1, CCL2, AKR1B1, P2RY12, VAMP2, PTGER4, C4B,
CCL5, IRS4, JAZF1, PDGFRA, TLR2, SRF, BCHE, BDNF, SNCA, IL3, HLA-A, MTR, SOX3, CDKN2B, IL18R1, PHACTR2, TPT1, CIITA, TTPA, ABCG2, TRAF4, THRA, ALPL, SLC2A4, ABL2,
SLC6A4, ADRB3, BMP1, BACE1, APOC1, TIMP2, COL1A1, RXRG, GFPT1, VGF, LPL, PSENEN, TCF7L2, TNFRSF11A, TF, UGT1A10, PDGFRB, CXCL8, AGER, FGFR2, TRAF6, TLR4, NPPA, USF1, PTGS2,
F5, PGM3, APOC3, CX3CL1, DDAH2, MMP1, ENPP1, CBS, NPPB, FTO, IL1B, MT2A, HP, PRDM2, PTGES, MYH9, ALPK1, HNF1A, WDR72, ILF3, IDE, IL6R, IGFBP6, VEGFA, ADIPOQ,
PTH1R, TBXA2R, GAD2, NR5A2, WFS1, CD9, UMODL1, DDAH1, TNFRSF1B, VKORC1, IGF2BP2, THBD, ADH1A, SOD2, DLST, OLR1, CFTR, DGAT1, SERPINC1, PTGER3, TAF1, FGFR1, BCDIN3D, LTB4R, PTGFR,
ADIPOR2, PPARGC1A, UCP3, CHAT, CTSD, HSPD1, CALCR, ALOX5, KNG1, FGB, USF2, CYP26A1, SPARC, NEGR1, ALOX12, RARB, NPC1, TRAF5, MTCH2, LEPR, IGFBP3, BMP3, IL1R1, CEBPD, ARF1,
SH2B1, GLO1, SPINK1, ECE1, THRB, PARD6A, IGFBP5, AGTR1, CYBA, CNP, VDR, GCK, ACACB, GNB3, RARG, GNGT2, FGFR3, IRS1, F10, ESR2, CDKN2A, PEA15, HPGD, KCNJ11, SCD,
CAT, CTNNA3, ABCC8, SCAP, HMGCR, GHR, MT-TL1, GPX1, RXRB, GC, MT-ND2, GCLM, PIK3CA, PLAU, TFB2M, TMBIM6, CST3, LCN1, PLA2G4A, EGR2, STX1A, FGF23, AHR, GNPDA2, SPP1,
PPARG, MTRNR2L1, A2M, CYP2C19, OGG1, IGFBP4, IFNGR1, PTH, TFAM, BMP4, SERPINE1, FRK, ADRA2A, APOA5, MLYCD, LYZL1, TNF, PSEN2, MTNR1B, MMP16, FAS, EDNRA, CAPN10, CASR, TGFBR2,
PCSK2, FSHR, GSTA4, SORCS1, CYP17A1, UBQLN1, CRP, IFNG, LRP1, MYC, CFB, TMEM18, TGFB1, TIAM1, GDF15, APOE, TNFSF11, ABL1, PLA2G7, TNFAIP1, PLA2G2D, TNFRSF1A, ELN, UGT1A8, PTGIR,
REG3A, SHB, TRAF2, CYP2D6, HMGCS1, CPT1A, TRPC4, P2RX7, FGF13, ALOX15, TPH2, VWF, LRP5, SLC2A1, RXRA, EDN1, CLU, PROCR, FAM78B, RBP4, APH1A, IL4, TRAF1, ACAT1, ADIPOR1,
BNC2, HMGCS2, KLF5, VLDLR, SERPINA3, CCR1, AKT1, UCP2, ELAC2, CACNA1A, ICAM1, NOS2, INS, IGFBP1, GRB2, CETP, LRPAP1, CDC123, SELP, ADAMTS9, IGF1R, SLC11A1, NOTCH2, FGA, APOL1,
GPI, ACE, BRD8, GPAM, IGF2R, IL1RN, CSF2, NPY2R, ITGB3, MME, PRNP, IGFBP2, CPE, FGF1, NFKB1, SEC16B, PON2, APOB, TNNI3, MMP3, PSEN1, LTC4S, ADRA1A, ITGA2B, IGF2,
CYP19A1, F3, HNF4A, PRKAB2, LCT, LHCGR, TIMP1, VCAM1, BGLAP, FGF2, SAA2, BACE2, VTI1A, CREM, GHRHR, KCNQ1, INSIG1, MT1E, TYMP, GSTP1, SAA1, ITGA2, SELE, COMP, IL18,
CTSK, REN, NOS3, PRKAG3, LDLR, HHEX, MPO, CDH11, PRKACB, CR1, CPT1B, NR1H2, TFCP2, APOA1, PNPLA3, MMP19, PLEKHH2, F2, IL6, NCSTN, F13A1, C3, APPL1, TFB1M, ALOX5AP,
IL11, TNFAIP2, TNFRSF6B, GPX4, GHRH, CDKAL1, HSD11B1, LCAT, VTI1B, BTN2A1, DNASE1, SLC12A3, IL1A, PON1, KDR, ACTN3, SLC30A8, IL12A, ABCA1, THADA, MLX, TNFAIP3, OGT, PRKAB1, LIPC,
BLMH, CREB1, BMP7, CD40LG, CSK, IL10, POR, HINT2, SRD5A2, MC4R, PTGER2, CREBBP, AGTR2, HFE, TSPAN8, SOCS1, POSTN, CFH, PPARA, PPARGC1B, S100A6, MT1A, CEBPA, SNAP25, MTHFR
